Set: src
Organism: Homo sapiens
Source: Harmonizome dataset GeneRIF Biological Term Annotations
Set type: biological term
Association: gene-biological term associations from literature-supported statements describing functions of genes
Measurement: association by literature curation
SRC proto-oncogene, non-receptor tyrosine kinase. This gene is highly similar to the v-src gene of Rous sarcoma virus. This proto-oncogene may play a role in the regulation of embryonic development and cell growth. The protein encoded by this gene is a tyrosine-protein kinase whose activity can be inhibited by phosphorylation by c-SRC kinase. Mutations in this gene could be involved in the malignant progression of colon cancer. Two transcript variants encoding the same protein have been found for this gene. [provided by RefSeq, Jul 2008] (NCBI Entrez Gene Database, 6714)

Genes (437):
ABCB1 ABL1 ACTB ACTN1 ADAM15 ADAM17 ADAM28 ADRB1 ADRB2 AGT AKAP12 AKT1 AKT2 ALDH1A1 ALK ALOX5 ANXA2 APP APPL1 AR ARAP3 AREG ARHGAP5 ARHGDIB ARHGEF2
ARHGEF26 ARRB1 ARRB2 ATR BAIAP2 BAX BCAR1 BCAR3 BCCIP BCL2 BCL2L11 BCR BIK BIRC2 BIRC5 BRAF BTG2 BTK CA9 CACNA1C CAMP CAPN1 CAPN2 CARM1 CASP7
CASP8 CASR CAV1 CBL CBLC CBLL1 CBX5 CCKBR CCL18 CCND1 CD19 CD24 CD28 CD300A CD36 CD44 CD63 CD82 CD84 CD99 CDC42 CDCP1 CDH1 CDH2 CDH5
CDK5 CDKN1A CDKN1B CEACAM1 CEBPD CFTR CHEK1 CHN2 CIP2A CLEC7A CNKSR1 COL4A1 CRK CRKL CRMP1 CSF1 CSF1R CSF2 CSK CTNNA1 CTNNB1 CTNND1 CTSB CTTN CUX1
CXCL12 CXCR4 CYBB DAB2 DAPP1 DGKG DIAPH1 DMPK DNAJC15 DNM1 DOCK1 DOK1 DOK3 DOK7 DPP4 DSG3 DUOX1 DVL2 DVL3 EEF2 EFNB1 EGF EGFR EHD1 EHF
ELMO1 EMP2 ENG EPAS1 EPHA2 EPHB1 ERBB2 ERBB3 ESR1 EZR F2 F2RL1 FAM120A FAS FBLIM1 FCGR2B FERMT3 FES FGF2 FGFR1 FGFR2 FGFR4 FLOT1 FLOT2 FLT3
FN1 FRK FRS2 FYN G3BP1 GAB2 GATA3 GCG GH1 GIT1 GNAI1 GNAQ GP1BA GP6 GRB10 GRB2 GRIN2A GSK3B HCK HCN4 HGF HIF1A HINT1 HIPK2 HK2
HNF4A HRAS HSP90AA1 HTR4 ICAM1 IGF1 IL6 ING1 INPP5D INPPL1 INS IQGAP1 IRS1 ITGA1 ITGA2 ITGA2B ITGA3 ITGA5 ITGA6 ITGAV ITGB1 ITGB2 ITGB3 ITGB4 ITGB5
ITPR1 ITSN1 JAK1 JAK2 JUP KCNB1 KCNH1 KCNH2 KCNJ1 KCNQ2 KCNQ3 KCNQ4 KCNQ5 KDELR1 KDR KIT KLK3 KMT2A KNG1 KRAS LAT LCK LCOR LCP2 LEP
LIF LILRB1 LIN28A LOX LYN MAP2K3 MAPK1 MAPK14 MAPK3 MAPK8 MATK MBNL1 MED28 MET MICALL1 MIF MIR150 MIR155 MIR200C MIR203A MIR21 MIR34A MIR365A MIR98 MIRLET7A1
MMP1 MMP14 MMP2 MMP7 MMP9 MTOR MUC1 MUSK MVP MYC NALCN NCF1 NCK1 NCK2 NCKIPSD NCOA3 NCOR2 NDUFB10 NEDD9 NFAT5 NFKB1 NOS2 NOS3 NOX1 NOX4
NOXA1 NPHS1 NPM1 NTRK1 NTRK3 P2RY1 P2RY12 P2RY2 PAG1 PAK1 PALLD PARD6B PDCD4 PDCD6IP PDLIM4 PDPK1 PEBP4 PF4 PF4V1 PGR PIGR PIK3CA PIK3CG PIK3R1 PIP5K1C
PLAU PLAUR PLCG1 PLD1 PLD2 PLEK PLSCR1 PLXNB1 POSTN PPARA PPP2CA PRG2 PRKCA PRKCD PRKCE PRKCQ PRLR PROK1 PSAP PTEN PTGS2 PTK2 PTK2B PTK6 PTP4A1
PTP4A3 PTPN1 PTPN11 PTPN13 PTPN2 PTPN22 PTPN23 PTPN6 PTPRA PTPRC PTPRF PTPRJ PTPRM PXN RAC1 RACK1 RAF1 RAPGEF1 RELA RET RGS16 RHOA RHOB RHOD RHOU
ROCK1 ROCK2 ROR2 RPS6KB1 RUNX3 S100A10 S100A4 S100B SELE SELP SELPLG SEMA4D SH2D1A SH3GLB1 SH3KBP1 SH3PXD2A SH3PXD2B SHC1 SHC3 SIAH2 SIGLEC7 SIRPA SKAP2 SLAMF7 SLC25A4
SNAP23 SNCA SNCB SOCS4 SOCS5 SORT1 SOX2 SPIB SPIRE1 SPRY2 SRC SRCIN1 STAT1 STAT3 STUB1 STX12 SYK TAF15 TBX21 TFRC TGFA TGFB1 TIAM1 TIMP2 TJP1
TLN1 TLR1 TLR2 TLR3 TLR4 TNC TNF TNFRSF11A TNFRSF12A TNFRSF6B TNFSF10 TNK2 TNS1 TP53 TRAF2 TRAF6 TRIM28 TRPC3 TTN TYMS UBE3A UGT2B15 UNC5C UNC80 VAV2
VAV3 VCAM1 VCL VEGFA VHL VWF WAS WASF1 WASL WRN YES1 ZAP70
